hsa-miR-548l
Homo sapiens, Harmonizome dataset TargetScan Predicted Nonconserved microRNA Targets

microRNA 548l. microRNAs (miRNAs) are short (20-24 nt) non-coding RNAs that are involved in post-transcriptional regulation of gene expression in multicellular organisms by affecting both the stability and translation of mRNAs. miRNAs are transcribed by RNA polymerase II as part of capped and polyadenylated primary transcripts (pri-miRNAs) that can be either protein-coding or non-coding. The primary transcript is cleaved by the Drosha ribonuclease III enzyme to produce an approximately 70-nt stem-loop precursor miRNA (pre-miRNA), which is further cleaved by the cytoplasmic Dicer ribonuclease to generate the mature miRNA and antisense miRNA star (miRNA*) products. The mature miRNA is incorporated into a RNA-induced silencing complex (RISC), which recognizes target mRNAs through imperfect base pairing with the miRNA and most commonly results in translational inhibition or destabilization of the target mRNA. The RefSeq represents the predicted microRNA stem-loop. [provided by RefSeq, Sep 2009] (NCBI Entrez Gene Database, 100302275)

Link: http://www.targetscan.org/cgi-bin/targetscan/vert_70/targetscan.cgi?mirg=hsa-miR-548l
Set type: microRNA
Association: target gene-microRNA associations predicted using nonconserved miRNA seed sequences
Measurement: association by computational motif search

Genes (633):
AQP11, LTV1, COX20, CEP350, TRMT13, UTP3, AADAC, ARHGAP11A, MOB4, GIMAP1, WDSUB1, NUP160, HSPE1-MOB4, PLET1, FGD6, LACTB2, TAB1, NR1I2, ZNF770, MDGA2, LIPF, HELQ, CCDC179, TMPRSS11D, ENTPD1,
TOM1L1, UBE3D, TRIOBP, TBCA, ZFAND1, NSRP1, DLG2, SLC25A21, BRCA2, ANGPTL5, CR1, CCDC39, MYO5C, ZNG1F, ZNG1E, ZNG1C, ZNG1B, ZNG1A, PPHLN1, KIAA0825, TOPORS, TUBE1, MACF1, ZFC3H1, GASK1B,
ABCB5, CKAP2L, FYCO1, PCDHB16, KIF18A, NUFIP1, BLOC1S5, RAB21, IGFBP7, SLC15A5, ZBTB33, LRCH1, SAXO2, FILIP1L, GNG12, ACSM3, KLF3, CD1C, NEK1, EIF1AY, SQOR, ARHGEF3, DACT1, BBS12, LRRC70,
TSPYL1, HS2ST1, NUP37, TRNAU1AP, ERO1A, DDTL, CLDN20, FAIM, CNTN1, F3, SPC25, TRMT1L, STRN3, NUP205, AGFG1, CHM, MTNAP1, ANKS1B, ABL2, RGS5, RILPL2, RNF212, RIF1, BCL2L13, URI1,
SPRYD7, CNKSR2, ACTR3B, ZDHHC2, TMPRSS7, GPC6, LHFPL5, TRIP11, ARHGAP20, SP5, ZNF493, CIMAP3, SMKR1, NUP133, SNX25, SLC25A24, TAFA4, CD46, FOSL2, SEC31A, ABITRAM, TLE4, DYNLT1, FILIP1, C1QTNF7,
SNHG28, MCHR2, RNASEL, ATM, CFAP97, FAM47E, ANXA4, CYP2U1, CCT6B, JAM2, CXCL3, OR7D2, MAP1LC3B2, PSMA4, RPE65, DHX29, C5orf47, XPOT, DNAAF5, ANXA5, IFT88, ST8SIA1, TAF2, LNPEP, ZKSCAN7,
APOL4, ABI3BP, LONRF1, PSAT1, BRIX1, AP1AR, MDM4, SKIC8, BAG2, ABCB1, IFIT5, CDC42BPA, TEX12, FAM24B, ACOT9, CRBN, FAM167A, CCDC126, C15orf61, FGFBP1, SYCP2, QKI, EDAR, PGBD1, ABTB2,
PEX13, SRSF10, ZBTB8A, IL5, NAF1, NFE2L2, IDI1, RTKN2, KDM3B, SANBR, CCP110, PGGT1B, S100A7A, ZNF568, SACS, ZNF112, LYZL2, LYZL1, GALNT1, SH3PXD2B, PTPN13, RNF138, SYNJ1, RSU1, STXBP4,
TMEM229A, MRPL19, FAT4, OTUD4, RAG1, CDK14, ALDH1L2, TBC1D8B, NMD3, GNA14, POLR3GL, RHOT1, PCDHB4, PELI1, CSNK1A1L, RPS6KA5, VPS29, PSMC2, SPO11, CEP20, TMEM182, SMARCE1, ABHD10, MBLAC2, TTC8,
TIFA, SH3RF1, EYS, MCM6, TNFAIP6, OSTC, LRIT3, TP53TG3C, RSPO1, DCUN1D5, MSX2, RGPD4, KNG1, ZNF711, HMGCR, TCEAL4, PLEKHM3, NOVA1, DCLRE1B, COG5, UFL1, USP44, CPS1, HNRNPA2B1, CAPRIN1,
C4orf46, TP53TG3B, EOGT, PHACTR3, ACTB, CCDC59, PNO1, SLC35D4, RFC3, FZD6, HSPA14, COPS2, LPCAT2, SPG7, PECR, AHI1, RGPD5, DSC1, ADAM9, SLC35D1, DCLRE1A, FBXO25, ALMS1, CYRIB, RGS2,
ZC3H14, ZNF100, TPD52L3, XKR4, NAT2, MAP7, KRTAP17-1, NSUN3, C6orf118, SAV1, OGN, ABCG2, USP6NL, RGPD8, ESR2, RGPD6, PKN2, DEK, KRT10-AS1, SLC30A9, SLC9C1, LY75, ZNF470, BOLL, SUB1,
MTHFD2, SLMAP, STRN, UPF3A, DPY19L2, TPBG, ADRA1D, DUS4L, MAP3K8, CAPN7, ELP4, OTUD1, ZCCHC8, PARD6G, AK7, INHBB, KCNIP4, LRRC19, UQCC5, PRKAR1A, MTCP1, UBA5, AUTS2, MYO6, SEPTIN10,
IL22RA2, CDC14A, GPLD1, RND3, ZNF624, H3-5, HOXD8, LNX2, RARRES1, CCDC97, NQO1, HECTD2, ACSL6, MRPS25, TRPM6, CILP, CANX, BMP3, WDR11, POTEF, PPEF2, ZNF567, DNAH14, ARL2BP, INTS6,
NANOG, LRRFIP1, ZBTB41, ZNF430, RSPH4A, SEC23A, JADE3, DNAAF4, LAMTOR3, LAMP3, CD28, TET2, FLYWCH2, CSF2RB, CTNNB1, PCDH15, AARSD1, NPTN, DYDC2, CNTD1, MR1, OXGR1, ZSWIM7, SIMC1, ADAMTS16,
USP32, EPB41L5, DR1, SBF2, DTD2, ZCRB1, TRMT10C, ADORA2B, GRM7, SPATA13, POFUT4, SERPINB3, SLC7A1, GJB7, CFAP300, MCUR1, ZMYM3, WDR72, PYROXD1, NSG1, MSANTD2, SPP1, SMIM17, CCDC93, AAGAB,
GPR183, HERC1, LSM8, ACTR5, BEND4, BEND2, SMYD1, FBXL3, CNPY2, DUXA, ZSCAN12, NEDD4, ELOVL4, CDC7, YAP1, COL4A4, GLIPR1L2, ZNF257, SLC9A4, VIM, DEPDC1, AASS, LRP8, RAD54B, SOSTDC1,
LCMT2, PAPOLG, TYW1, SRP72, GPM6B, FLG, CTBS, EPCAM, MBIP, CBLN4, ANKRD26, CYP1B1, ODAPH, GALNT13, APPL1, TYW1B, NOL8, PSPC1, MAST4, RUBCNL, OCRL, COA5, ACTBL2, MYF5, SH3YL1,
RNF146, DRAM2, CIMIP6, PSG3, STARD9, TLR2, DMRT1, MRPL20, MTREX, ZIM3, WDR17, CHN2, CASQ2, PSG2, SKP1, GGPS1, PCDH7, POU3F2, ENTHD1, TMEM67, MCMDC2, CSNK2A1, PSG5, LRRC71, SUPT4H1,
ASCC3, ZXDC, PWWP2A, ZCCHC18, PSG11, QRFPR, BUB3, VPS54, PSG6, ATP10D, MIS12, HDAC6, PTPRN2, SASS6, MAPK6, TRIM23, E2F5, SLC15A4, PDHA1, PCDH18, ZNF800, AHCTF1, ENAM, PSG9, LHX8,
STK39, ZNF670, UBE4A, MGST1, PHYKPL, FOXF1, CNOT6L, POP1, UBA3, VAV3, CEP120, INA, TMOD2, SLC18A2, MTCL3, PIGH, ZNF195, ENPP5, ADGRG6, ABCC4, ARV1, WDR3, ADCY7, ATP6V0D2, RPGRIP1L,
PDIA4, HPS1, MEST, ITGAM, PPP1R21, TAFA2, TNFSF11, STAM, CCDC14, PEF1, CRPPA, CENPE, LRRC2, SLC30A4, KIAA0408, PPP4R4, UBE2A, WDR44, DYRK2, KCNA1, LYRM7, DPY19L3, DOK6, PHTF1, PRXL2A,
XKRY, PDK1, TRUB1, SUPT7L, ZNF92, CNGA2, XKRYP7, CEP97, FANCF, LRRC7, TGOLN2, LLPH, ENPP4, XKR9, MAPKAP1, PLEKHG1, SPICE1, WDR36, ZNF805, SLC14A1, AZI2, RFC5, TDP1, CPXCR1, THAP9,
DAW1, UBE3C, C1D, AQP6, ALG10B, MDM2, NENF, LSM5, MYOCD, TLCD4, HBEGF, TCL1A, MMP8, SDHB, CCSER1, SLC4A7, TFCP2, LACC1, ZNF506, FKBP7, SNX31, SPTLC1, MRPL50, PALB2, SNX19,
COX6C, ANGPT1, ASPH, ZBED11, SIGLEC11, HLTF, HSPA4L, SLC9A2, EDNRB, QRSL1, A2ML1, UNC80, FBXL5, TMEM143, MTMR10, RNF7, DISC1, ARL13B, GFM1, SERPINB4, FGFR1OP2, ZUP1, NR4A3, TNFSF13B, ZSCAN31,
SLC22A3, GPCPD1, ADCYAP1, PDCD6IP, ZBTB10, CDC50B, SMARCA1, CCDC102B
